digestive system development (GO:0055123)
Caenorhabditis elegans, WormEnrichr library Coexpression Predicted GO Biological Process 2018

Set type: genes predicted for the term from their co-expression with genes already linked to it

Genes (106):
- tsp-21 (Tetraspanin-21)
- hlh-2 (Helix-loop-helix protein hlh-2)
- lgl-1 (Lethal giant larvae homologue 2 domain-containing protein)
- kal-1 (WAP-type 'four-disulfide core)
- pbrm-1 (Bromo domain-containing protein;HMG box domain-containing protein)
- swan-1 (WD_REPEATS_REGION domain-containing protein)
- ztf-11 (Zinc finger protein ztf-11)
- cdk-4 (Cyclin-dependent kinase 4 homolog)
- lin-66 (GATA-type domain-containing protein)
- gadr-3 (Gastrulation-defective protein 3)
- atg-4.1 (Cysteine protease atg-4.1)
- gbh-1 (putative gamma-butyrobetaine dioxygenase)
- tbx-2 (T-box protein 2)
- gldi-4 (ZZ-type domain-containing protein)
- dve-1 (Homeobox protein dve-1)
- F59B2.3 (N-acetylglucosamine-6-phosphate deacetylase)
- hlh-14 (Helix-loop-helix protein 14)
- ergi-3 (Endoplasmic reticulum-Golgi intermediate compartment protein 3)
- plr-1 (putative E3 ubiquitin-protein ligase plr-1)
- crn-6 (Cell death-related nuclease 6)
- coh-1 (Rad21/Rec8-like protein C-terminal eukaryotic domain-containing protein;Rad21_Rec8 domain-containing protein)
- C56E6.2 (Ras-related protein Rab-21)
- unc-130 (Forkhead box protein unc-130)
- unc-62 (Homeobox protein unc-62)
- epg-7 (Autophagy-related protein 11 C-terminal domain-containing protein)
- ugt-23 (UDP-glucuronosyltransferase)
- R04B3.2 (Glycosylasparaginase beta chain)
- hel-1 (Spliceosome RNA helicase DDX39B homolog)
- ceh-27 (Homeobox domain-containing protein)
- F14B4.1 (EGF-like domain-containing protein)
- sms-2 (Phosphatidylcholine:ceramide cholinephosphotransferase 2)
- ppt-1 (Palmitoyl-protein thioesterase 1)
- Y105E8B.9 (Beta-glucuronidase)
- ags-3 (Activator of G protein signaling;TPR_REGION domain-containing protein;Tetratricopeptide repeat protein 28)
- hrpa-2 (RRM domain-containing protein)
- C31H2.4 (Putative protein C31H2.4)
- unc-84 (Nuclear migration and anchoring protein unc-84)
- R04A9.7 (Non-specific serine/threonine protein kinase)
- rsp-2 (putative splicing factor, arginine/serine-rich 2)
- epg-2 (Ectopic P granules protein 2)
- mec-8 (RRM domain-containing protein)
- mab-20 (Semaphorin-2A)
- nrde-3 (Nuclear RNAi defective-3 protein)
- sdn-1 (Syndecan;putative syndecan)
- ceh-20 (Homeobox protein ceh-20)
- arf-1 (ADP-ribosylation factor 1-like 2)
- R07B7.8 (Lipase_GDSL domain-containing protein)
- asm-1 (Sphingomyelin phosphodiesterase 1)
- mig-2 (Ras-related C3 botulinum toxin substrate 1;Signal recognition particle protein)
- atg-2 (Autophagy-related protein 2)
- ldb-1 (LIM domain-binding protein 1;LIM interaction domain-containing protein)
- psa-3 (Transcriptional coregulator psa-3)
- rabr-1 (RAB family)
- ebax-1 (SWIM-type domain-containing protein)
- his-72 (Histone H3.3 type 2)
- cyp-35D1 (putative cytochrome P450 cyp-35D1)
- sax-3 (Protein sax-3)
- ubc-3 (UBC core domain-containing protein;UBIQUITIN_CONJUGAT_2 domain-containing protein)
- efn-4 (Ephrin-4)
- sfrp-1 (NTR domain-containing protein;Secreted frizzled-related protein 1;Secreted frizzled-related protein 5-like)
- fox-1 (Sex determination protein fox-1)
- ceh-36 (Homeobox protein ceh-36)
- sorf-1 (Suppressor of organelle fusion 1)
- rab-14 (Ras-related protein Rab-14)
- mls-2 (Homeobox protein mls-2)
- cwn-2 (Protein Wnt-2)
- ceh-37 (Homeobox domain-containing protein;Homeobox protein ceh-37)
- gei-4 (BZIP domain-containing protein)
- sli-1 (E3 ubiquitin-protein ligase CBL)
- nono-1 (NOPS domain-containing protein;RRM domain-containing protein)
- ergi-1 (Endoplasmic reticulum-Golgi intermediate compartment protein 1)
- cfz-2 (Frizzled-2)
- pha-4 (Defective pharyngeal development protein 4)
- vang-1 (Vang-like protein)
- cht-1 (putative endochitinase)
- alg-2 (Protein argonaute-1)
- eya-1 (Protein phosphatase eya-1)
- spr-3 (Suppressor of presenilin protein 3)
- dhhc-1 (Palmitoyltransferase)
- cpt-6 (Choline/carnitine acyltransferase domain-containing protein)
- elt-7 (Transcription factor elt-7)
- R07B7.10 (SLC (SoLute Carrier) homolog)
- dpy-27 (Chromosome condensation protein dpy-27)
- epc-1 (Enhancer of polycomb-like protein)
- Y105C5A.1 (ELM2 domain-containing protein)
- F47G4.4 (WD_REPEATS_REGION domain-containing protein)
- cst-1 (Serine/threonine-protein kinase cst-1 37kDa subunit)
- ceh-13 (Homeobox protein ceh-13)
- C33G3.4 (putative beta-mannosidase)
- dsh-1 (DiSHevelled related)
- pix-1 (SH3 domain-containing protein)
- epg-9 (Autophagy-related protein 101)
- hmg-1.2 (High mobility group protein 1.2)
- unc-37 (Transcription factor unc-37)
- apm-3 (MHD domain-containing protein)
- mtp-18 (Mitochondrial fission process protein 1)
- snx-17 (PX domain-containing protein;Sorting nexin-17 homolog)
- bra-1 (MYND-type domain-containing protein)
- F33H2.3 (Acidic leucine-rich nuclear phosphoprotein 32-related protein 1)
- flwr-1 (Calcium channel flower)
- let-19 (Mediator of RNA polymerase II transcription subunit 13)
- lsy-2 (Zinc finger protein lsy-2)
- sex-1 (Steroid hormone receptor family member cnr14)
- ceh-30 (Homeobox protein ceh-30)
- T03F6.3 (Glucosamine-6-phosphate deaminase)
- cnd-1 (Neurogenic differentiation factor 1)
